Conus quercinus: curated Gene Ontology annotations
Source: UniProt-GOA
Evidence codes: EXP inferred from experiment; ISS sequence or structural similarity

extracellular region (cellular component, GO:0005576)
- S4UJW3 (Alpha-conotoxin QcIA): located in, EXP PMID:35200675
- P58842 (Conotoxin QcIIIB): located in, EXP PMID:2165278
- P0DJC3 (Conotoxin qc16a): located in, EXP PMID:21524672
- A0A0B5ABE4 (Con-Ins Q1b): located in, ISS
- A0A0B5ABE6 (Con-Ins Q1): located in, ISS
